Organism: Rattus norvegicus
Source: Rat Genome Database disease ontology annotations
Evidence codes: ISO sequence orthology

Genes annotated directly (1):
- Ager (advanced glycosylation end product-specific receptor): susceptibility, ISO PMID:22146151

Disease: schizotypal personality disorder
A personality disorder that involves a need for social isolation, anxiety in social situations, odd behavior and thinking, and often unconventional beliefs.
Identifier: DOID:10646
Synonyms: Borderline Schizophrenia; Incipient Schizophrenia; Incipient Schizophrenias; Latent Schizophrenia; Latent Schizophrenias; Pseudoneurotic Schizophrenia
Parent terms: is a personality disorder
